Organism: Bos taurus
Source: Gene Ontology annotations
Aspect: molecular function
Evidence codes: ISS sequence or structural similarity

Genes annotated directly (1):
- SLC38A5 (solute carrier family 38 member 5): enables, ISS

GO term: L-histidine, sodium:proton antiporter activity
Enables the transfer of a solute or solutes from one side of a membrane to the other according to the reaction: H+(in) + L-histidine(out) + Na+(out) = H+(out) + L-histidine(in) + Na+(in).
Identifier: GO:0140832
Parent terms: is a L-histidine transmembrane transporter activity; is a sodium:proton antiporter activity; is a azole:proton antiporter activity; is a amino acid:monoatomic cation antiporter activity
